Transcription factor: WRKY20 (AT4G26640)
Species: Arabidopsis thaliana
Database: AGRIS AtRegNet

Confirmed direct targets, PMID 25533953 (1):
- GUT2 (Exostosin family protein)
